Disease: autosomal recessive limb-girdle muscular dystrophy
Species: Danio rerio
Database: Alliance of Genome Resources disease annotations
Description: A limb-girdle muscular dystrophy has material basis in autosomal recessive inheritance.
Identifier: DOID:0110274
Synonyms: recessive limb-girdle muscular dystrophy
Parent terms: is a autosomal recessive disease; is a limb-girdle muscular dystrophy
Child terms with annotated genes: autosomal recessive limb-girdle muscular dystrophy type 28 (2); autosomal recessive limb-girdle muscular dystrophy type 26 (1); autosomal recessive limb-girdle muscular dystrophy type 23 (1); autosomal recessive limb-girdle muscular dystrophy type 27 (2); autosomal recessive limb-girdle muscular dystrophy type 29 (1); myofibrillar myopathy 1 (3); autosomal recessive limb-girdle muscular dystrophy type 2Z (1); autosomal recessive limb-girdle muscular dystrophy type 2A (2); autosomal recessive limb-girdle muscular dystrophy type 2B (3); autosomal recessive limb-girdle muscular dystrophy type 2C (1); autosomal recessive limb-girdle muscular dystrophy type 2D (2); autosomal recessive limb-girdle muscular dystrophy type 2E (1); autosomal recessive limb-girdle muscular dystrophy type 2F (1); autosomal recessive limb-girdle muscular dystrophy type 2G (2); autosomal recessive limb-girdle muscular dystrophy type 2H (4); autosomal recessive limb-girdle muscular dystrophy type 2J (2); autosomal recessive limb-girdle muscular dystrophy type 2L (3); autosomal recessive limb-girdle muscular dystrophy type 2Q (2); autosomal recessive limb-girdle muscular dystrophy type 2S (1); autosomal recessive limb-girdle muscular dystrophy type 2W (1); autosomal recessive limb-girdle muscular dystrophy type 2Y (1); autosomal recessive limb-girdle muscular dystrophy type 2X (1); autosomal recessive limb-girdle muscular dystrophy type 2O (1); autosomal recessive limb-girdle muscular dystrophy type 2P (1); autosomal recessive limb-girdle muscular dystrophy type 2T (1); autosomal recessive limb-girdle muscular dystrophy type 2U (1); autosomal recessive limb-girdle muscular dystrophy type 2M (1); autosomal recessive limb-girdle muscular dystrophy type 2K (1); autosomal recessive limb-girdle muscular dystrophy type 2N (1); autosomal recessive limb-girdle muscular dystrophy type 2I (1); muscular dystrophy-dystroglycanopathy type B14 (1); muscular dystrophy-dystroglycanopathy type C12 (1); muscular dystrophy-dystroglycanopathy type C8 (1)
Evidence codes: IEA electronic annotation

Associated genes (6):
- trim3b (tripartite motif containing 3b): implicated via orthology, IEA based on tn (Dme)
- snupn (snurportin 1): implicated via orthology, IEA based on Snup (Dme)
- trim2a (tripartite motif containing 2a): implicated via orthology, IEA based on tn (Dme)
- pomt2 (protein-O-mannosyltransferase 2): implicated via orthology, IEA based on POMT2 (Hsa)
- trim2b (tripartite motif containing 2b): implicated via orthology, IEA based on tn (Dme)
- poglut1 (protein O-glucosyltransferase 1): implicated via orthology, IEA based on POGLUT1 (Hsa), rumi (Dme)

Further genes annotated to more specific terms (40):
- pleca (plectin a)
- pomk (protein O-mannose kinase)
- lama2 (laminin subunit alpha 2)
- jag2b (jagged canonical Notch ligand 2b)
- popdc3 (popeye domain cAMP effector 3)
- desmb (desmin b)
- sgcg (sarcoglycan, gamma)
- ano5a (anoctamin 5a)
- vdrb (vitamin D receptor b)
- pomgnt2 (protein O-linked mannose N-acetylglucosaminyltransferase 2 (beta 1,4-))
- trappc11 (trafficking protein particle complex subunit 11)
- fkrp (fukutin related protein)
- lims2 (LIM zinc finger domain containing 2)
- crppa (CDP-L-ribitol pyrophosphorylase A)
- zgc:112962 (zgc:112962)
- jag2a (jagged canonical Notch ligand 2a)
- fktn (fukutin)
- gmppb (GDP-mannose pyrophosphorylase B)
- pomgnt1 (protein O-linked mannose N-acetylglucosaminyltransferase 1 (beta 1,2-))
- ano5b (anoctamin 5b)
- zmp:0000000930 (zmp:0000000930)
- trim32 (tripartite motif containing 32)
- dysf (dysferlin, limb girdle muscular dystrophy 2B (autosomal recessive))
- capn3a (calpain 3a, (p94))
- capn3b (calpain 3b)
- ldb3a (LIM domain binding 3a)
- ttn.1 (titin, tandem duplicate 1)
- popdc1 (popeye domain cAMP effector 1)
- sgcb (sarcoglycan, beta (dystrophin-associated glycoprotein))
- sgca (sarcoglycan, alpha)
- tcap (titin-cap (telethonin))
- sgcd (sarcoglycan, delta (dystrophin-associated glycoprotein))
- dag1 (dystroglycan 1)
- desma (desmin a)
- pomt1 (protein-O-mannosyltransferase 1)
- hmgcra (3-hydroxy-3-methylglutaryl-CoA reductase a)
- hmgcrb (3-hydroxy-3-methylglutaryl-CoA reductase b)
- plecb (plectin b)
- vdra (vitamin D receptor a)
- ttn.2 (titin, tandem duplicate 2)
